Organism: Homo sapiens
Source: Enrichr library Rummagene kinases
Set type: gene sets mined from supplementary tables of open-access papers
Resource: https://rummagene.com/

Genes (287):
GTF2H2, PTMS, APRT, TCEA1, RAD23A, TNPO2, LMNB1, MARCKS, XPC, GINS3, GINS2, FAAP100, NEK2, CDC25A, HMGB3, SUPT5H, FANCE, NELFE, TIMELESS, CDT1, BUB1, KIF22, CENPA, PLK1, CDCA8,
MT2A, PARP2, CHMP1A, DGCR8, UBE2C, HMGA1, NCAPH2, SUV39H1, MT1X, MKI67, NTHL1, GUK1, TP73, CDKN3, E2F2, E2F4, MCM5, TARBP2, CCNA2, POLG2, MSH4, TLE3, MAD1L1, FAAP24, TGFB1,
TP53, ODC1, TPX2, TAF6, BARD1, KIF20A, POLM, SMO, INCENP, EWSR1, LIG1, CDC34, ADA, HMGB2, MBD3, POLD4, TAF1C, BIRC5, POC1A, HMGN2, MYBBP1A, ERCC2, MCM3, EZH2, POLR2F,
UPF1, POLR2J, OPRK1, TYMP, GTF2H4, AURKA, NEIL3, TPTEP2-CSNK1E, NOLC1, NELFB, MUS81, CDKN2C, PPP1R15A, RAD51, SFPQ, MYBL2, FANCG, MCM2, POLR1H, POLR2A, BRCA2, PML, GADD45A, BRF2, AAAS,
RECQL4, MUTYH, FEN1, CRY1, XRCC2, CDK4, BCL3, NME3, EXO1, RFC3, H2AX, PCBP4, ZWINT, POLD1, IMPDH2, CD209, NME4, VPS28, MCM7, WRNIP1, DVL1, RTKN2, E2F8, NUDT1, DYRK2,
NSD2, JPT1, NASP, TINF2, IGHMBP2, VPS37B, GTF2H2C_2, XRCC3, FOXN3, TOP3A, ERCC5, EDN2, TENT4A, POLG, MAD2L2, E2F3, CKS1B, ENDOV, CTCF, SAC3D1, PLK4, SSRP1, KIF2C, ERCC1, MAD2L1,
IGF1, SLC38A1, GTF2H2C, POLD2, CCNO, TMPO, CDKN1A, POLRMT, STIL, CCNF, CDC45, TACC3, ITGB7, SNAPC4, RBM14, GTF2F1, GADD45G, SMARCC1, SLC7A5, TRIP13, UBE2S, APEX1, ESPL1, TDG, E2F1,
PIMREG, MMS19, PTTG3P, TOP3B, NT5M, STMN1, CHTF18, CEBPG, UCK2, VPS37D, MAP3K14, SMC1A, MDC1, POLR2J3, RPA1, GTF3C5, UHRF1, DDIT3, ADRM1, RACGAP1, KIF11, RDM1, PDE4B, MGMT, KAT5,
PTTG1, CHAF1B, RAD54L, PRC1, FABP5, POLQ, PNKP, FANCA, POLL, MAPK12, POLR2I, CDA, KIFC1, TREX1, DCLRE1B, OGG1, POLE, CDC20, KIF4A, ABL1, KMT5A, GPX4, TROAP, CSNK1E, PTTG2,
XRCC1, CMPK2, ALKBH2, SLC7A1, ORC1, HIRA, TREX2, XAB2, ILF3, GASK1B, POLR2J2, NT5C, POLE2, TRAIP, DTYMK, REPIN1, EDF1, CDC6, EME1, CENPF, CCNB2, EIF5A, ACHE, EIF5AL1, ITPA,
KNL1, AURKB, RAD9A, CHAF1A, PRMT5, POLR2G, USP11, RNASEH2A, FANCD2, CDKN2D, PNP, NDC80, BCAM, DVL1P1, MTFR2, H2AZ2, RUVBL2, NUDT3, NUMA1, RBM14-RBM4, CDCA5, RAD51D, APEX2, DDX39A, MPG,
POLR2E, LIG3, RFC2, DSP, BLM, DMD, RARG, NEIL1, FABP5P3, KIF4B, VTN, N4BP2

Gene list: PMC9755965-can-22-0435 Supplementary Data 5 suppsd5.xlsx-genes-Non-redundant List Of The Leading-Edge Genes Padj Val 0 05 From The Genesets In Suppl File 4 Used To Make The DDR-TGFB Signature Geneset DDR1
Study: PMC9755965
